GO term: tRNA (guanosine(9)-N1)-methyltransferase activity
Species: Gallus gallus
Database: Gene Ontology annotations
Description: Catalysis of the reaction: guanosine9 in tRNA + S-adenosyl-L-methionine = H+ + N1-methylguanosine9 in tRNA + S-adenosyl-L-homocysteine.
Identifier: GO:0052905
Synonyms: tRNA (guanine(9)-N(1))-methyltransferase activity; tRNA (guanosine(9)-N(1))-methyltransferase activity; tRNA (guanosine(9)-N1-)-methyltransferase activity
Parent terms: is a tRNA (guanine) methyltransferase activity
Aspect: molecular function
Evidence codes: IEA electronic annotation

Genes annotated directly (3):
- TRMT10B (tRNA methyltransferase 10B): enables, IEA
- TRMT10C (tRNA methyltransferase 10C, mitochondrial RNase P subunit): enables, IEA
- TRMT10A (tRNA methyltransferase 10A): enables, IEA
